Organism: Homo sapiens
Source: Enrichr library BioPlex 2017
Set type: proteins that physically interact with the named protein or belong to its complex
Resource: http://bioplex.hms.harvard.edu/

Genes (15):
- ACIN1 (apoptotic chromatin condensation inducer 1)
- ARL6IP4 (ARF like GTPase 6 interacting protein 4)
- DGCR8 (DGCR8 microprocessor complex subunit)
- DHX8 (DEAH-box helicase 8)
- DROSHA (drosha ribonuclease III)
- FGF8 (fibroblast growth factor 8)
- LUC7L (LUC7 like)
- LUC7L2 (LUC7 like 2, pre-mRNA splicing factor)
- PNN (pinin, desmosome associated protein)
- RBM27 (RNA binding motif protein 27)
- RNPS1 (RNA binding protein with serine rich domain 1)
- RPS14 (ribosomal protein S14)
- U2AF1 (U2 small nuclear RNA auxiliary factor 1)
- U2AF2 (U2 small nuclear RNA auxiliary factor 2)
- ZRSR2 (zinc finger CCCH-type, RNA binding motif and serine/arginine rich 2)

Gene list: SRPK1
